GO term: export across plasma membrane
Species: Arabidopsis thaliana
Database: Gene Ontology annotations
Description: The directed movement of some substance from inside of a cell, across the plasma membrane and into the extracellular region.
Identifier: GO:0140115
Parent terms: is a transmembrane transport; is a export from cell
Child terms with annotated genes: auxin export across the plasma membrane (34); lithium ion export across the plasma membrane (1); amino acid export across plasma membrane (1); potassium ion export across plasma membrane (3); proton export across plasma membrane (11); fluoride export across plasma membrane (1); xenobiotic detoxification by transmembrane export across the plasma membrane (50)
Aspect: biological process
Evidence codes: IDA direct assay; IMP mutant phenotype

Genes annotated directly (2):
- AT1G18740 (ROH1, putative (DUF793)): acts upstream of or within negative effect, IMP (happens during regulation of auxin polar transport) PMID:35249253
- ABCG14 (ATP-binding cassette 14): involved in, IDA PMID:24513716

Further genes annotated to more specific terms (101):
ABCB1, ABCB11, ABCB12, ABCB13, ABCB19, ABCB20, ABCB21, ABCB3, ABCB4, ABCB5, ABCB6, ABCB7, ABCB9, ABCG37, ADS1, AHA10, ALF5, ANNAT1, AT1G11670, AT1G15150, AT1G15160, AT1G15170, AT1G15180, AT1G23300, AT1G33080,
AT1G33090, AT1G33100, AT1G33110, AT1G47530, AT1G61890, AT1G64820, AT1G66760, AT1G66780, AT1G71090, AT1G71140, AT1G71870, AT1G73700, AT2G04050, AT2G04070, AT2G04080, AT2G04090, AT2G04100, AT2G17500, AT2G34360, AT2G38510, AT2G41705, AT2G44830, AT3G03620, AT3G21690, AT3G23550,
AT3G26590, AT4G00350, AT4G21903, AT4G21910, AT4G22790, AT4G23030, AT5G01990, AT5G10420, AT5G17700, AT5G19700, AT5G38030, AT5G44050, AT5G49130, AT5G52050, AT5G52450, AT5G65380, AT5G65980, BRX, DTX1, DTX35, EIR1, HA1, HA11, HA2, HA3,
HA4, HA5, HA6, HA7, HA8, HA9, KCO1, KCO6, MUM4, NHX8, PEN3, PIN1, PIN3, PIN4, PIN5, PIN6, PIN7, PIN8, RGTB1, RHM1, RHM3, RSH2, SIAR1, TT12, WAT1,
ZF14
